Organism: Homo sapiens
Source: DGIdb

Targets (5):
- CHRM4 (cholinergic receptor muscarinic 4): inhibitor; GuideToPharmacology, TdgClinicalTrial
- CHRM1 (cholinergic receptor muscarinic 1): inhibitor; GuideToPharmacology, TEND, TdgClinicalTrial
- CHRM3 (cholinergic receptor muscarinic 3): inhibitor; GuideToPharmacology, TEND, TTD, TdgClinicalTrial
- CHRM5 (cholinergic receptor muscarinic 5): inhibitor; GuideToPharmacology, TdgClinicalTrial
- CHRM2 (cholinergic receptor muscarinic 2): inhibitor; GuideToPharmacology, TdgClinicalTrial

Compound: SOLIFENACIN
